Organism: Homo sapiens
Source: miEAA, miRPathDB GO Biological process mature

microRNAs (53):
- hsa-miR-101-3p
- hsa-miR-1179
- hsa-miR-125b-5p
- hsa-miR-126-3p
- hsa-miR-132-3p
- hsa-miR-133b
- hsa-miR-138-5p
- hsa-miR-143-3p
- hsa-miR-145-5p
- hsa-miR-146a-5p
- hsa-miR-1471
- hsa-miR-152-3p
- hsa-miR-153-3p
- hsa-miR-155-5p
- hsa-miR-182-5p
- hsa-miR-196b-5p
- hsa-miR-199a-3p
- hsa-miR-199a-5p
- hsa-miR-200a-3p
- hsa-miR-200b-3p
- hsa-miR-200c-3p
- hsa-miR-200c-5p
- hsa-miR-203a-3p
- hsa-miR-206
- hsa-miR-21-5p
- hsa-miR-221-3p
- hsa-miR-222-3p
- hsa-miR-223-3p
- hsa-miR-2277-5p
- hsa-miR-23b-3p
- hsa-miR-26a-5p
- hsa-miR-26b-5p
- hsa-miR-29a-3p
- hsa-miR-29b-3p
- hsa-miR-29c-3p
- hsa-miR-30a-5p
- hsa-miR-33a-5p
- hsa-miR-34a-5p
- hsa-miR-34c-5p
- hsa-miR-369-5p
- hsa-miR-376c-3p
- hsa-miR-429
- hsa-miR-451a
- hsa-miR-4678
- hsa-miR-490-5p
- hsa-miR-494-3p
- hsa-miR-582-5p
- hsa-miR-663a
- hsa-miR-668-3p
- hsa-miR-9-3p
- hsa-miR-9-5p
- hsa-miR-92a-1-5p
- hsa-miR-935

microRNA set: response to inorganic substance
